Gene list: prokr1
Organism: Homo sapiens
Source: Harmonizome dataset GeneRIF Biological Term Annotations
Set type: biological term
Association: gene-biological term associations from literature-supported statements describing functions of genes
Measurement: association by literature curation

Genes (7):
- CHRNA7 (cholinergic receptor nicotinic alpha 7 subunit)
- GDNF (glial cell derived neurotrophic factor)
- IL11 (interleukin 11)
- PROK1 (prokineticin 1)
- PROKR1 (prokineticin receptor 1)
- PROKR2 (prokineticin receptor 2)
- RET (ret proto-oncogene)
